Organism: Homo sapiens
Source: miEAA, miRTarBase mature

microRNAs (30):
hsa-miR-371b-3p, hsa-miR-519a-3p, hsa-miR-4511, hsa-miR-302b-3p, hsa-miR-146b-3p, hsa-miR-520d-3p, hsa-miR-8086, hsa-miR-520b-3p, hsa-miR-3146, hsa-miR-372-3p, hsa-miR-519b-3p, hsa-miR-3658, hsa-miR-548b-3p, hsa-miR-20a-3p, hsa-miR-382-3p, hsa-miR-6799-3p, hsa-miR-520e-3p, hsa-miR-302a-3p, hsa-miR-874-3p, hsa-miR-302d-3p, hsa-miR-7976, hsa-miR-3173-5p, hsa-miR-520c-3p, hsa-miR-373-3p, hsa-miR-520a-3p,
hsa-miR-302c-3p, hsa-miR-628-3p, hsa-miR-519c-3p, hsa-miR-449c-3p, hsa-miR-302e

microRNA set: COX6C
